# Entropion

Organism: Homo sapiens
Source: Human Phenotype Ontology gene annotations

An abnormal inversion (turning inward) of the eyelid (usually the lower) towards the globe. Entropion is usually acquired as a result of involutional or cicatricial processes but may occasionally be congenital.

Genes with this phenotype in their diseases (31):
- ASPRV1 (aspartic peptidase retroviral like 1): Lamellar ichthyosis (ORPHA:313, very rare)
- SULT2B1 (sulfotransferase family 2B member 1): Lamellar ichthyosis (ORPHA:313, very rare)
- TGM1 (transglutaminase 1): Lamellar ichthyosis (ORPHA:313, very rare)
- ERCC4 (ERCC excision repair 4, endonuclease catalytic subunit): Xeroderma pigmentosum (ORPHA:910, occasional)
- ERCC2 (ERCC excision repair 2, TFIIH core complex helicase subunit): xeroderma pigmentosum group D (OMIM:278730); Xeroderma pigmentosum (ORPHA:910, occasional)
- ALOXE3 (arachidonate epidermal lipoxygenase 3): Lamellar ichthyosis (ORPHA:313, very rare)
- ERCC5 (ERCC excision repair 5, endonuclease): Xeroderma pigmentosum (ORPHA:910, occasional)
- ALDH1A3 (aldehyde dehydrogenase 1 family member A3): isolated microphthalmia 8 (OMIM:615113, 2/3)
- NIPAL4 (NIPA like domain containing 4): Lamellar ichthyosis (ORPHA:313, very rare)
- LRRC8C (leucine rich repeat containing 8 VRAC subunit C): telangiectasia, impaired intellectual development, microcephaly, metaphyseal dysplasia, eye abnormalities, and short stature (OMIM:621056, 1/2)
- TP63 (tumor protein p63): EEC syndrome (ORPHA:1896, occasional)
- SDR9C7 (short chain dehydrogenase/reductase family 9C member 7): Lamellar ichthyosis (ORPHA:313, very rare)
- ATP6V1A (ATPase H+ transporting V1 subunit A): autosomal recessive cutis laxa type 2D (OMIM:617403, 2/3)
- ATP6V1E1 (ATPase H+ transporting V1 subunit E1): autosomal recessive cutis laxa type 2C (OMIM:617402, 6/6)
- POLH (DNA polymerase eta): xeroderma pigmentosum variant type (OMIM:278750)
- GMNN (geminin DNA replication inhibitor): Meier-Gorlin syndrome 6 (OMIM:616835)
- XPC (XPC complex subunit, DNA damage recognition and repair factor): xeroderma pigmentosum group C (OMIM:278720); Xeroderma pigmentosum (ORPHA:910, occasional)
- DDB2 (damage specific DNA binding protein 2): xeroderma pigmentosum group E (OMIM:278740); Xeroderma pigmentosum (ORPHA:910, occasional)
- ABCA12 (ATP binding cassette subfamily A member 12): Lamellar ichthyosis (ORPHA:313, very rare)
- LMNA (lamin A/C): Restrictive dermopathy (ORPHA:1662, very frequent)
- ERCC3 (ERCC excision repair 3, TFIIH core complex helicase subunit): Xeroderma pigmentosum (ORPHA:910, occasional)
- HLA-B (major histocompatibility complex, class I, B): Stevens-Johnson syndrome (ORPHA:36426, occasional)
- SEPHS1 (selenophosphate synthetase 1): Ververi-Brady syndrome 2 (OMIM:621325, 1/5)
- ERCC6 (ERCC excision repair 6, chromatin remodeling factor): De Sanctis-Cacchione syndrome (OMIM:278800)
- POLR3A (RNA polymerase III subunit A): Wiedemann-Rautenstrauch syndrome (OMIM:264090, 1/3); Wiedemann-Rautenstrauch syndrome (ORPHA:3455, very frequent)
- LIPN (lipase family member N): Lamellar ichthyosis (ORPHA:313, very rare)
- XPA (XPA, DNA damage recognition and repair factor): xeroderma pigmentosum group A (OMIM:278700); Xeroderma pigmentosum (ORPHA:910, occasional)
- CYP4F22 (cytochrome P450 family 4 subfamily F member 22): Lamellar ichthyosis (ORPHA:313, very rare)
- ALOX12B (arachidonate 12-lipoxygenase, 12R type): Lamellar ichthyosis (ORPHA:313, very rare)
- ZMPSTE24 (zinc metallopeptidase STE24): Restrictive dermopathy (ORPHA:1662, very frequent); restrictive dermopathy 1 (OMIM:275210)
- IKZF1 (IKAROS family zinc finger 1): Stevens-Johnson syndrome (ORPHA:36426, occasional)

Further genes annotated to more specific terms (1):
- PPP2R1A (protein phosphatase 2 scaffold subunit Aalpha)

Identifier: HP:0000621
Synonyms: Eyelid turned in
Parent terms: is a Abnormal eyelid morphology
Child terms with annotated genes: Upper eyelid entropion (1)
